Compound: norethindrone
Species: Homo sapiens
Database: DSigDB
Evidence: text mining of abstracts

Genes named with it (5):
- BRD2 (bromodomain containing 2): PMID 21735688, 23129737, 20408329, 20738314, 23322139, 24161161
- PGR (progesterone receptor): PMID 22414928, 23615640, 22325110, 22325110, 20570122, 21918635
- SERPINB2 (serpin family B member 2): PMID 24690423, 24690423, 23473756, 22999413, 23091282
- ESR1 (estrogen receptor 1): PMID 24424444, 22494101, 22325110, 22999413, 23658782
- PGRMC1 (progesterone receptor membrane component 1): PMID 23856385, 23615641, 23615641, 22494101, 22494101, 22335423
